Disease: Hematuria, Benign Familial
Species: Homo sapiens
Database: DisGeNET, curated associations
UMLS: C0241908
Class: Disease or Syndrome

Associated genes (4):
- COL4A3 (collagen type IV alpha 3 chain): score 0.80; CTD, GENOMICS_ENGLAND, UNIPROT; 3 papers
- COL4A4 (collagen type IV alpha 4 chain): score 0.80; CTD, GENOMICS_ENGLAND, UNIPROT; 4 papers
- COL4A5 (collagen type IV alpha 5 chain): score 0.34; GENOMICS_ENGLAND; 1 papers
- NPHS2 (NPHS2 stomatin family member, podocin): score 0.30; GENOMICS_ENGLAND; 1 papers
